Phenotype: Facial myokymia
Species: Homo sapiens
Database: Human Phenotype Ontology gene annotations
Description: Facial myokymia is a fine fibrillary activity of one or more muscles innervated by the facial nerve (the seventh cranial nerve).
Identifier: HP:0000317
Synonyms: Involuntary facial contraction; Involuntary facial quivering
Parent terms: is a Abnormality of facial musculature; is a Myokymia

Genes with this phenotype in their diseases (8):
- ADCY5 (adenylate cyclase 5): dyskinesia with orofacial involvement, autosomal dominant (OMIM:606703, 1/2); Familial dyskinesia and facial myokymia (ORPHA:324588, very frequent)
- ABCD1 (ATP binding cassette subfamily D member 1): X-linked cerebral adrenoleukodystrophy (ORPHA:139396, occasional)
- ATP13A2 (ATPase cation transporting 13A2): Autosomal recessive spastic paraplegia type 78 (ORPHA:513436, very rare)
- SPTBN2 (spectrin beta, non-erythrocytic 2): spinocerebellar ataxia type 5 (OMIM:600224, 1/1)
- PNPT1 (polyribonucleotide nucleotidyltransferase 1): spinocerebellar ataxia type 25 (OMIM:608703); Spinocerebellar ataxia type 25 (ORPHA:101111, occasional)
- PRKCG (protein kinase C gamma): spinocerebellar ataxia type 14 (OMIM:605361)
- LGI3 (leucine rich repeat LGI family member 3): intellectual developmental disorder with muscle tone abnormalities and distal skeletal defects (OMIM:620007, 7/16)
- PPP2R2B (protein phosphatase 2 regulatory subunit Bbeta): spinocerebellar ataxia type 12 (OMIM:604326)
